gelatinous drop-like corneal dystrophy
Xenopus laevis, Alliance of Genome Resources disease annotations

An epithelial and subepithelial dystrophy that is characterized by severe corneal amyloidosis leading to blindness and that has material basis in homozygous or compound heterozygous mutation in the TACSTD2 gene which encodes the monoclonal antibody-defined, tumor-associated antigen GA733-1, on chromosome 1p32.

Identifier: DOID:0060449
Synonyms: amyloid corneal dystrophy, Japanese type; CDGDL; Corneal amyloidosis; GDCD; GDLD; GELATINOUS DROPLIKE CORNEAL DYSTROPHY
Parent terms: is a autosomal recessive disease; is a epithelial and subepithelial dystrophy; is a lattice corneal dystrophy
Evidence codes: IEA electronic annotation

Associated genes (1):
- clu.L (clusterin L homeolog): marker via orthology, IEA based on CLU (Hsa)
